# pqn-71

Organism: Caenorhabditis elegans
Source: WormEnrichr library PPI Hubs BioGRID 2018
Set type: interaction partners of the named gene

Genes (17):
abu-1, abu-11, abu-14, abu-8, appg-1, daf-4, lys-8, mig-6, pqn-13, pqn-74, rps-3, scrm-1, sgt-1, vit-2, W03G1.5, Y39B6A.1, Y69H2.3
